actin filament polymerization
Dictyostelium discoideum, Gene Ontology annotations

Assembly of actin filaments by the addition of actin monomers to a filament.

Identifier: GO:0030041
Synonyms: actin polymerization
Parent terms: is a actin polymerization or depolymerization; is a protein polymerization
Aspect: biological process
Evidence codes: IBA biological aspect of ancestor; IDA direct assay; IEA electronic annotation; IGI genetic interaction; IMP mutant phenotype; TAS traceable author statement

Genes annotated directly (36):
- ampA (adhesion modulation protein A): acts upstream of or within, IMP PMID:23126556
- arcA (actin related protein 2/3 complex, 41 kDa subunit): involved in, TAS PMID:15726806
- arcB (actin related protein 2/3 complex, 34 kDa subunit): involved in, TAS PMID:15726806; IMP PMID:17553489; IEA; IBA
- arcC (actin related protein 2/3 complex, 21 kDa subunit): involved in, TAS PMID:15726806
- arcD (actin related protein 2/3 complex, 20 kDa subunit): involved in, TAS PMID:15726806; IEA
- arcE (actin related protein 2/3 complex, 16 kDa subunit): involved in, TAS PMID:15726806
- arpB (actin related protein 2): involved in, TAS PMID:15726806; IMP PMID:17553489
- arpC (actin related protein 3): acts upstream of or within, TAS PMID:15726806 | involved in, IGI with racG PMID:16950926
- ctnA (component of the counting factor complex): involved in, IDA PMID:12070154
- DAip1 (WD40 repeat-containing protein): acts upstream of or within, IGI with nhe1 PMID:20668166
- DDB_G0267948 (hypothetical protein): involved in, IMP PMID:23369714; IBA
- DDB_G0271676 (Cdc15/Fes/CIP4 domain-containing protein): acts upstream of or within, IGI with DDB_G0274695 PMID:19409937 | involved in, IBA
- DDB_G0274695 (Cdc15/Fes/CIP4 domain-containing protein): acts upstream of or within, IGI with DDB_G0271676 PMID:19409937 | involved in, IBA
- DDB_G0283355 (hypothetical protein): involved in, IMP PMID:23369714
- DDB_G0288569 (hypothetical protein): involved in, IMP PMID:23369714; IBA
- DDB_G0292878 (hypothetical protein): involved in, IMP (part of phagosome reneutralization; part of phagosome maturation) PMID:21606208
- docD (DOCK family protein): acts upstream of or within, IMP PMID:19037099
- efa1B (elongation factor 1 beta): involved in, IDA PMID:11479029
- elmoE (engulfment and cell motility ELM family protein): acts upstream of or within, IMP PMID:22264729
- forA (actin binding protein): involved in, IDA PMID:26415699; IBA
- forF (actin binding protein): involved in, IDA PMID:24331584; IBA
- gpaB (G-protein subunit alpha 2): acts upstream of or within, IMP PMID:9647646
- hatA (actin binding protein): involved in, IDA PMID:2914932; IBA
- hatB (actin binding protein): involved in, TAS PMID:8832405; IBA
- myoD (class I myosin): acts upstream of or within, IGI with myoF, myoE (directly regulates phosphatidylinositol kinase activity) PMID:22296834
- myoE (class I myosin): acts upstream of or within, IGI with myoD, myoF (directly regulates phosphatidylinositol kinase activity) PMID:22296834
- myoF (class I myosin): involved in, IGI with myoD, myoE (directly regulates phosphatidylinositol kinase activity) PMID:22296834
- myoG (unconventional myosin heavy chain): acts upstream of or within, IMP (happens during response to cAMP) PMID:20351273
- nhe1 (Na-H exchanger): acts upstream of or within, IGI with UniProtKB:P54686 PMID:20668166; IMP PMID:20668166
- pakD (PAKA subfamily protein kinase): acts upstream of or within, IMP (part of cellular response to cAMP) PMID:24243792
- phdA (PH domain-containing protein): acts upstream of or within, IMP PMID:11352940
- pten (3-phosphatidylinositol 3-phosphatase): acts upstream of or within, IMP PMID:12062103
- racB (Rho GTPase): acts upstream of or within, IMP PMID:15470506
- racG (Rho GTPase): involved in, IDA PMID:16950926; IGI with arpC PMID:16950926
- vasP (vasodilator-stimulated phosphoprotein): acts upstream of or within, IMP PMID:12388544 | involved in, IDA PMID:16675552; IDA PMID:18923426
- wipA (WH2 domain-containing protein): involved in, IDA PMID:16899512

Genes annotated directly: involved in, IBA (7):
- DDB_G0271812 (hypothetical protein)
- forB (actin binding protein)
- forD (actin binding protein)
- forE (actin binding protein)
- forH (actin binding protein)
- hatC (actin binding protein)
- mgp1 (Cdc15/Fes/CIP4 domain-containing protein)
